# regulation of protein-containing complex disassembly

Organism: Bos taurus
Source: Gene Ontology annotations
Aspect: biological process
Evidence codes: IEA electronic annotation

Any process that modulates the frequency, rate or extent of protein complex disassembly, the disaggregation of a protein complex into its constituent components.

Genes annotated directly (1):
- IRAK3 (interleukin 1 receptor associated kinase 3): involved in, IEA

Further genes annotated to more specific terms (85):
- CAMSAP2 (calmodulin regulated spectrin associated protein family member 2)
- CLEC16A (C-type lectin domain containing 16A)
- MAP1A (microtubule associated protein 1A)
- CLASP1 (cytoplasmic linker associated protein 1)
- CAPZA1 (capping actin protein of muscle Z-line subunit alpha 1)
- ARHGEF2 (Rho/Rac guanine nucleotide exchange factor 2)
- FYCO1 (FYVE and coiled-coil domain autophagy adaptor 1)
- BMERB1 (bMERB domain containing 1)
- PHF23 (PHD finger protein 23)
- SPAST (spastin)
- OGFOD1 (2-oxoglutarate and iron dependent oxygenase domain containing 1)
- PLEK (pleckstrin)
- CRACD (capping protein inhibiting regulator of actin dynamics)
- SHFL (shiftless antiviral inhibitor of ribosomal frameshifting)
- TMOD4 (tropomodulin 4)
- CLASP2 (cytoplasmic linker associated protein 2)
- MAP1S (microtubule associated protein 1S)
- CAPZA3 (capping actin protein of muscle Z-line subunit alpha 3)
- JMJD4 (jumonji domain containing 4)
- PLEKHH2 (pleckstrin homology, MyTH4 and FERM domain containing H2)
- TBC1D25 (TBC1 domain family member 25)
- MAP2 (microtubule associated protein 2)
- ADRB2 (adrenoceptor beta 2)
- SCAF8 (SR-related CTD associated factor 8)
- KIF21A (kinesin family member 21A)
- SPTBN2 (spectrin beta, non-erythrocytic 2)
- PIK3CA (phosphatidylinositol-4,5-bisphosphate 3-kinase catalytic subunit alpha)
- AURKB (aurora kinase B)
- UBQLN4 (ubiquilin 4)
- DSTN (destrin, actin depolymerizing factor)
- TMOD1 (tropomodulin 1)
- SMCR8 (SMCR8-C9orf72 complex subunit)
- AVIL (advillin)
- KATNB1 (katanin regulatory subunit B1)
- ETF1 (eukaryotic translation termination factor 1)
- GSPT1 (G1 to S phase transition 1)
- CFL2 (cofilin 2)
- SVIL (supervillin)
- WNK1 (WNK lysine deficient protein kinase 1)
- SPEF1 (sperm flagellar 1)
- SETX (senataxin)
- GSN (gelsolin)
- GAS2L2 (growth arrest specific 2 like 2)
- TECPR1 (tectonin beta-propeller repeat containing 1)
- LMOD3 (leiomodin 3)
- CKAP2 (cytoskeleton associated protein 2)
- ACTN2 (actinin alpha 2)
- SPTBN4 (spectrin beta, non-erythrocytic 4)
- TTBK2 (tau tubulin kinase 2)
- CALCOCO2 (calcium binding and coiled-coil domain 2)
- MTPN (myotrophin)
- LMOD1 (leiomodin 1)
- NAV3 (neuron navigator 3)
- VILL (villin like)
- CAPG (capping actin protein, gelsolin like)
- SPTB (spectrin beta, erythrocytic)
- TMOD3 (tropomodulin 3)
- SWAP70 (switching B cell complex subunit SWAP70)
- CIB1 (calcium and integrin binding 1)
- TMEM39A (transmembrane protein 39A)
- APC (APC regulator of WNT signaling pathway)
- SPTBN1 (spectrin beta, non-erythrocytic 1)
- TWF1 (twinfilin actin binding protein 1)
- SCAF4 (SR-related CTD associated factor 4)
- EPS8 (EGFR pathway substrate 8, signaling adaptor)
- TAOK1 (TAO kinase 1)
- VIL1 (villin 1)
- TMOD2 (tropomodulin 2)
- PPP1CA (protein phosphatase 1 catalytic subunit alpha)
- CAPZB (capping actin protein of muscle Z-line subunit beta)
- F2RL1 (F2R like trypsin receptor 1)
- PDXP (pyridoxal phosphatase)
- ADD3 (adducin 3)
- WDR1 (WD repeat domain 1)
- CLN3 (CLN3 lysosomal/endosomal transmembrane protein, battenin)
- MAP1B (microtubule associated protein 1B)
- CAPZA2 (capping actin protein of muscle Z-line subunit alpha 2)
- SH3BP1 (SH3 domain binding protein 1)
- LMOD2 (leiomodin 2)
- CAMSAP1 (calmodulin regulated spectrin associated protein 1)
- HDGFL3 (HDGF like 3)
- SCIN (scinderin)
- LIMA1 (LIM domain and actin binding 1)
- HDAC6 (histone deacetylase 6)
- ADD2 (adducin 2)

Identifier: GO:0043244
Parent terms: is a regulation of cellular component organization
Regulates: regulates protein-containing complex disassembly
Child terms with annotated genes: regulation of translational termination (5); regulation of termination of DNA-templated transcription (5); negative regulation of protein-containing complex disassembly (55); positive regulation of protein-containing complex disassembly (18); regulation of autophagosome maturation (11); regulation of protein depolymerization (63)
